NCOA3 (nuclear receptor coactivator 3)
Homo sapiens, ChEA3 tissue library, urinary

Content: genes co-expressed with the factor in samples of this tissue

Co-expressed genes (300):
ZNF217, RALGAPB, RP5-1049G16.4, ARFGEF2, TMEM87B, ELK4, FRYL, NF1, TC2N, AHR, BRAF, VPS13C, IKZF2, KLF3, ITCH, ARFGEF1, ATOSA, SPG11, NIPAL2, SLC38A2, SERINC5, ARAP2, VCPIP1, KMT2C, ETV6,
TP63, PIK3C2B, TET2, ADAM10, MAP3K5, SGPL1, TMEM154, LY75, OSBPL2, RP11-274B21.1, TBL1XR1, USP34, DENND4C, KLF5, RFX7, FNDC3B, VPS13D, ZDHHC20, SAMD12, ARHGAP32, REL, RAB11FIP1P1, ZFC3H1, SLC23A2, DENND2D,
SCAF11, PARP4, ZNF41, NCOA2, SOS1, LNPEP, RP11-420A21.1, ATP11B, RAPH1, SIDT1, ATP8B1, BNIP3P10, VPS13B, ERCC6, USF3, ACAP2, TP53INP1, LPP, CD46, ZNF440, FER1L4, TRERF1, MCTP2, OMG, TNKS2,
RP11-705C15.2, SMG1, TRANK1, RAB22A, ARID2, ARFGEF3, RP11-393I2.2, TCP11L2, FAT1, TANC2, AKAP11, CROT, NT5C2, EDEM1, PSME4, MPZL2, MRTFB, SDR42E1, RP11-332O19.2, TRAK1, PTK6, BLTP1, RABGAP1L, NDUFS5P1, GNPTAB,
RPL9P30, AAK1, SLC38A1, CTNND1, RNF149, BRWD3, GRHL2, BLCAP, ELF1, POF1B, RP11-56B16.1, NUFIP2, HAS3, ZNF292, DNAJC3, FRY, RP4-620E11.4, ZNF160, ZMYND8, ITSN2, DGKA, SLFN5, RP11-488L18.4, ZNF700, ATF7IP,
MFSD6, BICRAL, RNF111, TUT7, USP15, FOXA1, CHD2, KTN1, USP31, ZNF107, AGO4, PTK2, RALGAPA2, ZMYM2, CYP4F12, BIRC6, BCAS1, EHF, TRIM38, PUM2, PARP8, DAPP1, N4BP1, ABHD2, NFAT5,
INPP4B, ZNF808, LYPD6B, ZNF800, ZNF91, BNIP3P8, ITPRIPL2, ADGB, DGKH, AC007000.10, LRRC1, RASA2, BNIP3P39, COG3, ZNF655, ZNF600, FOSL2, SERINC3, ZNF436, MARF1, BNIP3P42, ZDHHC13, NIPAL4, DTX4, CTD-2381F24.1,
EP300, PPARG, TMC7, RP11-507K12.1, TBX3, CAST, AGR2, ZBTB1, CHD6, CCSER1, GSDMB, RBL2, ARID1B, RNF213, DDI2, RP11-8L18.3, SPATA31G1, RESF1, HEATR5B, ZNF75BP, AC093162.5, VPS8, SP1, ZNF846, STAT2,
CENPUP2, ASH1L, BHLHE41, CDH1, SKIL, FAM174B, PSMD10P1, ZBED6, RP1-37M3.8, LNX2, TET3, SRC, RELCH, SPDYE16, SPIDR, SLX4IP, ZNF626, ARHGAP27, NIPAL1, CYP4Z2P, LCOR, GBP2, AFF4, RP13-104F24.1, ZNF799,
OXR1, TMPRSS4, AP004289.2, EFCAB14, RP11-162G10.1, BNIP3P25, RC3H1, AL590762.10, KHNYN, CLOCK, UBR2, MR1, ATF7IP2, CORO2A, SMG1P1, ZNF81, ST3GAL5, SYNRG, MCC, RNF19A, POC1B, TNS4, MAST4, TMEM181, NPAS2,
INPP4A, PTBP3, TIGD1, RAB27B, GPD2, HECA, DMXL2, SACK1B, PADI3, COX5BP3, TMEM165, MYOF, APOL6, RP11-927P21.5, SORL1, DENND4A, NPEPPS, RPL37P1, RP11-177N22.2, PGAP1, ZNF407, ENTPD3, ANKMY1, PEX13, ESRP1,
DTX3L, ACER2, KRR1P1, GABRE, SRPX2, CRIPTOP5, ZNF586, KB-1562D12.2, BROX, PRDM2, KDM5B, SPICE1, RUNX1, MON2, COG5, BMPR2, RP11-556O9.3, GALNT1, TBC1D30, MOB3C, RP11-220I1.4, KDM4C, STYK1, DDX18P5, CTD-2024I7.1
